Organism: Dictyostelium discoideum
Source: Gene Ontology annotations
Aspect: biological process
Evidence codes: IBA biological aspect of ancestor; IEA electronic annotation

Genes annotated directly (3):
- DDB_G0277349 (hypothetical protein): involved in, IEA
- sod2 (superoxide dismutase): involved in, IEA
- trrA (thioredoxin reductase): involved in, IEA

Genes annotated directly: involved in, IBA (7):
- ccs (copper chaperone for superoxide dismutase)
- sodA (superoxide dismutase)
- sodB (superoxide dismutase)
- sodC (superoxide dismutase)
- sodD (superoxide dismutase)
- sodE (superoxide dismutase)
- sodF (superoxide dismutase)

GO term: removal of superoxide radicals
Any process, acting at the cellular level, involved in removing superoxide radicals (O2-) from a cell or organism, e.g. by conversion to dioxygen (O2) and hydrogen peroxide (H2O2).
Identifier: GO:0019430
Synonyms: cellular detoxification of superoxide radicals; removal of O2-; removal of oxygen free radicals
Parent terms: is a superoxide metabolic process; is a cellular oxidant detoxification; part of cellular response to superoxide
